Gene list: Human rhinovirus A40 1D
Species: Homo sapiens
Database: Enrichr library Virus-Host PPI P-HIPSTer 2020
Set type: human proteins that interact, or are predicted to interact, with a virus or viral protein
Resource: http://phipster.org/

Genes (29):
- APP (amyloid beta precursor protein)
- BAG3 (BAG cochaperone 3)
- BRCA1 (BRCA1 DNA repair associated)
- CDK2 (cyclin dependent kinase 2)
- CSNK2A1 (casein kinase 2 alpha 1)
- ELAVL1 (ELAV like RNA binding protein 1)
- EP300 (EP300 lysine acetyltransferase)
- FN1 (fibronectin 1)
- GRB2 (growth factor receptor bound protein 2)
- ICAM1 (intercellular adhesion molecule 1)
- LILRB1 (leukocyte immunoglobulin like receptor B1)
- NPM1 (nucleophosmin 1)
- SFN (stratifin)
- SQSTM1 (sequestosome 1)
- SRC (SRC proto-oncogene, non-receptor tyrosine kinase)
- SRPK2 (SRSF protein kinase 2)
- STAT1 (signal transducer and activator of transcription 1)
- STAT3 (signal transducer and activator of transcription 3)
- SUMO1 (small ubiquitin like modifier 1)
- SUMO2 (small ubiquitin like modifier 2)
- TRIB3 (tribbles pseudokinase 3)
- UBC (ubiquitin C)
- VCAM1 (vascular cell adhesion molecule 1)
- YWHAB (tyrosine 3-monooxygenase/tryptophan 5-monooxygenase activation protein beta)
- YWHAE (tyrosine 3-monooxygenase/tryptophan 5-monooxygenase activation protein epsilon)
- YWHAG (tyrosine 3-monooxygenase/tryptophan 5-monooxygenase activation protein gamma)
- YWHAH (tyrosine 3-monooxygenase/tryptophan 5-monooxygenase activation protein eta)
- YWHAQ (tyrosine 3-monooxygenase/tryptophan 5-monooxygenase activation protein theta)
- YWHAZ (tyrosine 3-monooxygenase/tryptophan 5-monooxygenase activation protein zeta)
